Gene set: inner ear receptor cell development
Species: Homo sapiens
Database: Harmonizome dataset GO Biological Process Annotations
Description: The process whose specific outcome is the progression of an inner ear receptor cell over time, from its formation to the mature structure. Cell development does not include the steps involved in committing a cell to a specific fate. (Gene Ontology, GO_0060119)
Link: http://amigo.geneontology.org/amigo/term/GO:0060119
Set type: biological process
Association: gene-biological process associations from curated gene annotations
Measurement: association by literature curation

Genes (12):
ATP8B1, DICER1, FGFR1, FZD2, GABRA5, GABRB2, GABRB3, GRXCR1, LRTOMT, NAGLU, SLC4A7, TMC1
